Organism: Caenorhabditis elegans
Source: Alliance of Genome Resources curated wild-type expression

Genes expressed here (14):
- rrc-1 (GTPase-activating protein rrc-1): (Nematoda Life Stage, in situ reporter) PMID:17434147
- gly-18 (GLYcosylation related): (Nematoda Life Stage, in situ reporter) PMID:11744632
- dig-1 (Mesocentin): (Nematoda Life Stage, in situ reporter) PMID:16887823
- ncam-1 (NCAM (neural cell adhesion molecule) homolog): (Nematoda Life Stage, in situ reporter) PMID:19341471
- lgc-55 (Ligand-Gated ion Channel): (Nematoda Life Stage, in situ reporter) PMID:19574391
- snf-11 (Transporter): (Nematoda Life Stage, in situ reporter) PMID:27740909
- unc-46 (Lysosome-associated membrane glycoprotein 5): (Nematoda Life Stage, in situ reporter) PMID:27740909
- fbl-1 (Fibulin-1): (Nematoda Life Stage, in situ reporter) PMID:16120639
- egl-6 (G-protein coupled receptors family 1 profile domain-containing protein): (Nematoda Life Stage, in situ reporter) PMID:18806786
- inx-22 (Innexin): (Nematoda Life Stage, in situ reporter) PMID:19621339
- nep-2 (Neprilysin-2): (Nematoda Life Stage, in situ reporter) PMID:20929849
- mig-6 (Papilin): (Nematoda Life Stage, expression assay) PMID:19297413
- let-2 (Collagen alpha-2(IV) chain): (Nematoda Life Stage, immunohistochemistry) PMID:9166416
- emb-9 (Collagen alpha-1(IV) chain): (Nematoda Life Stage, immunohistochemistry) PMID:9166416

Structure: GLRR
Set of six cells that form a thin cylindrical sheet between pharynx and ring neuropile; no chemical synapses, but gap junctions with muscle arms and RME motor neurons
Identifier: WBbt:0004783
Parent terms: is a GLR
